Organism: Candida albicans SC5314
Source: Gene Ontology annotations
Aspect: cellular component
Evidence codes: IBA biological aspect of ancestor

Genes annotated directly (2):
- CAALFM_C302210CA (uncharacterized protein): part of, IBA
- CAALFM_C401760WA (peptide alpha-N-acetyltransferase): part of, IBA

GO term: NatC complex
A conserved complex that catalyzes the transfer of an acetyl group to the N-terminal residue of a protein acceptor molecule that has a Met-Ile, Met-Leu, Met-Trp, or Met-Phe N-terminus. In Saccharomyces the complex includes Mak3p, Mak10p, and Mak31p.
Identifier: GO:0031417
Synonyms: N-terminal acetyltransferase C complex
Parent terms: is a N-terminal protein acetyltransferase complex
